PMC4028079-12864 2013 7037 MOESM4 ESM.xlsx-Additional file-GWL-GWAS-GWE EC MASTL
Homo sapiens, Enrichr library Rummagene kinases

Study: PMC4028079
Set type: gene sets mined from supplementary tables of open-access papers
Resource: https://rummagene.com/

Genes (25):
- ABCA1 (ATP binding cassette subfamily A member 1)
- ADK (adenosine kinase)
- AHR (aryl hydrocarbon receptor)
- AMPH (amphiphysin)
- APOE (apolipoprotein E)
- CREB5 (cAMP responsive element binding protein 5)
- DDR2 (discoidin domain receptor tyrosine kinase 2)
- ECH1 (enoyl-CoA hydratase 1)
- ISYNA1 (inositol-3-phosphate synthase 1)
- LPAR1 (lysophosphatidic acid receptor 1)
- MRPL9 (mitochondrial ribosomal protein L9)
- NEGR1 (neuronal growth regulator 1)
- NUDT1 (nudix hydrolase 1)
- PIP5K1C (phosphatidylinositol-4-phosphate 5-kinase type 1 gamma)
- POLR2E (RNA polymerase II, I and III subunit E)
- RAPGEF5 (Rap guanine nucleotide exchange factor 5)
- REEP6 (receptor accessory protein 6)
- RET (ret proto-oncogene)
- SDK1 (sidekick cell adhesion molecule 1)
- SLC31A2 (solute carrier family 31 member 2)
- SNX8 (sorting nexin 8)
- SUCNR1 (succinate receptor 1)
- TREML2 (triggering receptor expressed on myeloid cells like 2)
- TYK2 (tyrosine kinase 2)
- ZWINT (ZW10 interacting kinetochore protein)
